# ZNF320 (zinc finger protein 320)

Organism: Homo sapiens
Source: ChEA3 tissue library, prostate
Content: genes co-expressed with the factor in samples of this tissue

Co-expressed genes (300):
TMEM192 ZNF708 ZNF268 ZNF431 DNAL1 ZNF850 ZNF667 FAM227A ZNF587 ZFP14 ZNF780B ZNF43 ZNF829 ZNF568 ZNF891 ZNF382 ZNF493 LONP2 THUMPD1 ZNF506 ZNF546 ZNF674 ZNF793 ZNF426 ZNF429
ZNF283 ZNF528 ZNF549 ZFP30 ZNF606 ZNF573 SLC25A16 ZNF562 AGO3 ZNF347 ZNF280D ZNF432 ZNF321P MAPKAPK5 MPV17L ZNF841 SFXN2 MED28 CTD-2245F17.3 GK5 ZNF611 ZNF33B ZNF844 GPR155 DPY19L3
ZNF470 ZBTB37 ZNF776 ZNF675 PLEKHA5 GTF2IRD2 TNRC6B ZNF233 ZNF621 GABPB2 MDM4 DCAF16 MTO1 KRABD5 HYKK ZNF566 SMAD2 ZNF665 ZNF44 ZNF557 ZNF559 PUS7L GPALPP1 SLC35A3 ZNF570
ZNF808 ZNF542P CYB5R5 TCTN1 CCDC125 SCAI ZNF766 ICA1L SLC60A2 ZNF141 DMAC2L ORC4 FAM221A DLEU1 ZNF552 ZNF814 FBXL20 ZNF875 FAM241A TFDP2 ZNF417 ZNF445 HYCC2 ZNF587B ZNF264
SLC35E3 ZNF529 RP11-307A17.2 HOOK3 SCAF11 CYP4V2 GCC2 ZBTB25 ZNF677 ZNF548 SLC27A5 WDR73 C4orf36 ZNF439 ZNF85 RPS6KA5 C12orf76 MORC4 ZNF880 ZNF544 THAP6 ZNF70 CRYBB2P1 ZNF790 BLOC1S6
USF3 SLC25A45 ZNF383 EXOSC6 NIBAN3 WDR31 CFAP70 MBD5 ZNF8 GRK3 GFOD2 MSI2 KLHL6 EPC1 RPP14 ZKSCAN1 LRRC57 HERC2P8 ZNF780A HERC2P5 PCBD2 IRGQ RP11-124L9.2 TSLIG3C ETFBKMT
NCBP3 ZNF37A FRRS1L IYD LINC02210 ZNF519 ZNF26 ZNF765 SBF2 ALG11 BBIP1 RPAP2 ZNF554 C8orf34 PHC3 C5AR2 ZNF713 ABRAXAS1 ZNF91 ZNF440 IKZF3 ZNF721 WDPCP NKTR PAAF1
PPM1K ACTR3C TMEM266 MINDY2 PGPEP1 TMEM116 NAIP ZBTB8B CATSPER2 GPR82 N4BP2L2 ZNF100 SENP6 ZNF101 RP5-1000K24.2 FGF13 GARRE1 PCDHGA8 ODF2L MIPOL1 ZNF527 EFCAB11 GOSR1 CACNA1A UBN2
ZNF37BP OLA1P3 BRWD1 PLEKHM3 PCDHA4 ZNF124 ATP9B AMN1 ATXN3 CHD6 MRTFB TEX9 NANOG KIR3DX1 AL023806.1 NEDD4 HLA-DQA1 LRCH3 ZC3H6 ZNF333 FAM47E OPHN1 TSPAN10 APOL4 FSIP2
ZNF813 NPHP3 NCOR1 XPNPEP3 IPO5P1 KPNA5 TTC3 RPL32P3 SLC14A2 ZNF200 NOPCHAP1 MCF2L2 CNKSR3 ZFP82 PIAS2 ZNF160 ZNF345 PDE6A TRMT10B ABCC9 ATP6V0A2 PGBD4 CLN5 KLRD1 MTRFR
ZNF737 USP33 ACOT11 MAVS ZNF225 ZNF181 KANSL1L PCCA ZNF329 RP11-10O17.1 ZNF480 GOLGB1 HYPK TCF23 CA5A RP11-153M7.3 ZNF577 CLN8 SETDB2 ZNF559-ZNF177 PTGR2 ARHGEF9 ZBTB8A RP11-226E21.4 DOP1B
NFX1 RP11-455G16.1 UBAP1L RBM47 CFLAR WTIP SFT2D2 ZNF483 SSTR2 SHPRH CCDC186 ZSCAN30 POU5F2 TRIM52 XKR9 ACBD7 TAF8 SCAND2P ZNF234 ZNF785 CBFA2T2 FCAR CDKL5 SYNJ2BP POLI
